Organism: Rattus norvegicus
Source: Gene Ontology annotations
Aspect: molecular function
Evidence codes: IEA electronic annotation; ISO sequence orthology

Genes annotated directly (1):
- Cngb1: enables, IEA; ISO

Further genes annotated to more specific terms (10):
Aqp1, Cnga4, Cnga2, Cnga3, Cnga1, Cngb3, Hcn1, Pex5l, Hcn4, Hcn2

GO term: cyclic nucleotide-activated monoatomic ion channel activity
Enables the transmembrane transfer of an ion by a channel that opens when a cyclic nucleotide has been bound by the channel complex or one of its constituent parts.
Identifier: GO:0043855
Synonyms: cyclic nucleotide activated ion channel activity; cyclic nucleotide gated ion channel activity; cyclic nucleotide-gated monoatomic ion channel activity
Parent terms: is a ligand-gated monoatomic ion channel activity
Child terms with annotated genes: intracellularly cyclic nucleotide-activated monoatomic cation channel activity (11)
